# CTP biosynthetic process

Organism: Aspergillus nidulans FGSC A4
Source: Gene Ontology annotations
Aspect: biological process
Evidence codes: IBA biological aspect of ancestor; IEA electronic annotation

The chemical reactions and pathways resulting in the formation of CTP, cytidine 5'-triphosphate.

Genes annotated directly (2):
- ANIA_00490 (putative CTP synthase): involved in, IBA; IEA
- swoH: involved in, IEA

Identifier: GO:0006241
Synonyms: CTP anabolism; CTP biosynthesis; CTP formation; CTP synthesis
Parent terms: is a nucleoside triphosphate biosynthetic process; is a pyrimidine ribonucleoside triphosphate biosynthetic process; is a pyrimidine ribonucleotide biosynthetic process; is a CTP metabolic process
Child terms with annotated genes: 'de novo' CTP biosynthetic process (1)
